# mitochondrial electron transport, NADH to ubiquinone

Organism: Danio rerio
Source: Gene Ontology annotations
Aspect: biological process
Evidence codes: IBA biological aspect of ancestor; IEA electronic annotation; ISS sequence or structural similarity

The transfer of electrons from NADH to ubiquinone that occurs during oxidative phosphorylation.

Genes annotated directly (3):
- ndufs8b (NADH:ubiquinone oxidoreductase core subunit S8b): involved in, IBA
- ndufs2 (NADH:ubiquinone oxidoreductase core subunit S2): involved in, IBA
- mt-nd2 (NADH dehydrogenase 2, mitochondrial): involved in, IEA; ISS; IBA

Genes annotated directly: involved in, ISS (4):
mt-nd1 mt-nd4 mt-nd5 mt-nd3

Identifier: GO:0006120
Synonyms: oxidative phosphorylation, NADH to ubiquinone
Parent terms: is a aerobic electron transport chain; part of mitochondrial ATP synthesis coupled electron transport
